Organism: Homo sapiens
Source: Orphanet rare diseases and associated genes

Associated genes (1):
- TET2 (tet methylcytosine dioxygenase 2): disease-causing somatic mutation(s), PMID:19483684 PMID:19557078

Disease: Myelodysplastic neoplasm with increased blasts type 1
A severe type of RAEB characterized by cytopenias and the following hematological parameters: uni- or multilineage dysplasia, 5% to 9% blasts in bone marrow or 2% to 4% in peripheral blood, and no Auer rods (abnormal, needle-shaped or round inclusions in the cytoplasm of myeloblasts and promyelocytes). Median survival has been reported to be 18 months.
Identifier: ORPHA:100019
Parent terms: is a Myelodysplastic neoplasm with increased blasts
